microRNA set: cellular response to retinoic acid (GO:0071300)
Species: Mus musculus
Database: miEAA, GO Annotations indirect mature

microRNAs (129):
- mmu-let-7b-5p
- mmu-miR-105
- mmu-miR-106a-5p
- mmu-miR-106b-5p
- mmu-miR-10a-3p
- mmu-miR-10a-5p
- mmu-miR-10b-5p
- mmu-miR-1187
- mmu-miR-1192
- mmu-miR-1195
- mmu-miR-1198-5p
- mmu-miR-1199-5p
- mmu-miR-124-3p
- mmu-miR-124-5p
- mmu-miR-128-3p
- mmu-miR-129-1-3p
- mmu-miR-129-2-3p
- mmu-miR-129-5p
- mmu-miR-134-5p
- mmu-miR-144-3p
- mmu-miR-145a-5p
- mmu-miR-150-5p
- mmu-miR-155-5p
- mmu-miR-17-5p
- mmu-miR-181a-5p
- mmu-miR-182-5p
- mmu-miR-185-5p
- mmu-miR-1953
- mmu-miR-1962
- mmu-miR-19b-3p
- mmu-miR-202-3p
- mmu-miR-202-5p
- mmu-miR-205-5p
- mmu-miR-20a-5p
- mmu-miR-20b-5p
- mmu-miR-223-3p
- mmu-miR-24-3p
- mmu-miR-26a-5p
- mmu-miR-27a-3p
- mmu-miR-27a-5p
- mmu-miR-27b-3p
- mmu-miR-291a-3p
- mmu-miR-294-3p
- mmu-miR-295-3p
- mmu-miR-297a-5p
- mmu-miR-297b-5p
- mmu-miR-297c-5p
- mmu-miR-298-5p
- mmu-miR-301b-3p
- mmu-miR-302a-3p
- mmu-miR-302b-3p
- mmu-miR-302d-3p
- mmu-miR-3064-5p
- mmu-miR-3079-5p
- mmu-miR-3082-5p
- mmu-miR-3085-3p
- mmu-miR-3087-3p
- mmu-miR-3089-5p
- mmu-miR-3100-3p
- mmu-miR-3110-5p
- mmu-miR-324-3p
- mmu-miR-327
- mmu-miR-329-3p
- mmu-miR-33-3p
- mmu-miR-33-5p
- mmu-miR-335-3p
- mmu-miR-339-5p
- mmu-miR-340-5p
- mmu-miR-342-3p
- mmu-miR-343
- mmu-miR-344-3p
- mmu-miR-344d-3p
- mmu-miR-344e-3p
- mmu-miR-344g-3p
- mmu-miR-3470a
- mmu-miR-3473a
- mmu-miR-3473c
- mmu-miR-34b-5p
- mmu-miR-362-3p
- mmu-miR-375-3p
- mmu-miR-377-3p
- mmu-miR-380-3p
- mmu-miR-410-3p
- mmu-miR-425-5p
- mmu-miR-466a-5p
- mmu-miR-466d-5p
- mmu-miR-466e-5p
- mmu-miR-466f-3p
- mmu-miR-466f-5p
- mmu-miR-466h-5p
- mmu-miR-466i-5p
- mmu-miR-466j
- mmu-miR-466k
- mmu-miR-466l-5p
- mmu-miR-466m-3p
- mmu-miR-466m-5p
- mmu-miR-466o-3p
- mmu-miR-466p-5p
- mmu-miR-466q
- mmu-miR-467f
- mmu-miR-485-5p
- mmu-miR-495-3p
- mmu-miR-5101
- mmu-miR-511-3p
- mmu-miR-5125
- mmu-miR-5127
- mmu-miR-541-5p
- mmu-miR-542-3p
- mmu-miR-653-5p
- mmu-miR-669b-5p
- mmu-miR-669c-3p
- mmu-miR-669f-3p
- mmu-miR-669m-5p
- mmu-miR-672-3p
- mmu-miR-677-5p
- mmu-miR-703
- mmu-miR-704
- mmu-miR-706
- mmu-miR-709
- mmu-miR-712-5p
- mmu-miR-758-3p
- mmu-miR-760-3p
- mmu-miR-7a-5p
- mmu-miR-7b-5p
- mmu-miR-875-3p
- mmu-miR-879-5p
- mmu-miR-882
- mmu-miR-9-5p
- mmu-miR-93-5p
